# RTV1 (AT1G49480) (part 2 of 4)

Organism: Arabidopsis thaliana
Source: AGRIS AtRegNet

DAP-seq targets, PMID 27203113, continued:
AT2G14700, AT2G14760, AT2G14770, AT2G14793, AT2G14796, AT2G14830, AT2G14835, AT2G14840, AT2G14843, AT2G14850, AT2G14880, AT2G14910, AT2G14930, AT2G14980, AT2G14990, AT2G15000, AT2G15017, AT2G15020, AT2G15025, AT2G15045, AT2G15100, AT2G15128, AT2G15150, AT2G15170, AT2G15180,
AT2G15220, AT2G15240, AT2G15250, AT2G15270, AT2G15292, AT2G15318, AT2G15325, AT2G15345, AT2G15360, AT2G15410, AT2G15440, AT2G15500, AT2G15555, AT2G15560, AT2G15580, AT2G15610, AT2G15740, AT2G15750, AT2G15760, AT2G15765, AT2G15815, AT2G15830, AT2G15840, AT2G15850, AT2G15870,
AT2G15930, AT2G15990, AT2G16005, AT2G16015, AT2G16050, AT2G16110, AT2G16140, AT2G16190, AT2G16220, AT2G16270, AT2G16290, AT2G16340, AT2G16365, AT2G16385, AT2G16405, AT2G16410, AT2G16490, AT2G16505, AT2G16530, AT2G16540, AT2G16580, AT2G16586, AT2G16690, AT2G16710, AT2G16730,
AT2G16750, AT2G16790, AT2G16860, AT2G16870, AT2G16900, AT2G16905, AT2G16940, AT2G16955, AT2G16960, AT2G16980, AT2G16990, AT2G17000, AT2G17010, AT2G17064, AT2G17070, AT2G17110, AT2G17115, AT2G17240, AT2G17305, AT2G17320, AT2G17460, AT2G17490, AT2G17500, AT2G17540, AT2G17600,
AT2G17610, AT2G17680, AT2G17710, AT2G17723, AT2G17760, AT2G17785, AT2G17787, AT2G17830, AT2G17845, AT2G17850, AT2G17940, AT2G17960, AT2G17990, AT2G18070, AT2G18090, AT2G18100, AT2G18110, AT2G18115, AT2G18140, AT2G18162, AT2G18193, AT2G18360, AT2G18480, AT2G18490, AT2G18530,
AT2G18560, AT2G18670, AT2G18690, AT2G18810, AT2G18840, AT2G18850, AT2G18890, AT2G18910, AT2G18938, AT2G18970, AT2G18980, AT2G19060, AT2G19120, AT2G19130, AT2G19140, AT2G19160, AT2G19180, AT2G19200, AT2G19210, AT2G19220, AT2G19250, AT2G19320, AT2G19390, AT2G19410, AT2G19420,
AT2G19440, AT2G19460, AT2G19550, AT2G19572, AT2G19582, AT2G19796, AT2G19802, AT2G19803, AT2G19806, AT2G19825, AT2G19870, AT2G19880, AT2G19970, AT2G20050, AT2G20060, AT2G20070, AT2G20080, AT2G20100, AT2G20170, AT2G20230, AT2G20280, AT2G20298, AT2G20350, AT2G20360, AT2G20400,
AT2G20420, AT2G20453, AT2G20463, AT2G20470, AT2G20562, AT2G20590, AT2G20597, AT2G20619, AT2G20650, AT2G20670, AT2G20740, AT2G20920, AT2G20993, AT2G21100, AT2G21130, AT2G21185, AT2G21190, AT2G21230, AT2G21235, AT2G21237, AT2G21300, AT2G21420, AT2G21465, AT2G21520, AT2G21530,
AT2G21570, AT2G21640, AT2G21655, AT2G21780, AT2G21850, AT2G22050, AT2G22060, AT2G22070, AT2G22120, AT2G22122, AT2G22241, AT2G22270, AT2G22320, AT2G22340, AT2G22426, AT2G22460, AT2G22510, AT2G22520, AT2G22600, AT2G22620, AT2G22720, AT2G22730, AT2G22750, AT2G22760, AT2G22790,
AT2G22795, AT2G22802, AT2G22805, AT2G22807, AT2G22880, AT2G22890, AT2G22900, AT2G22930, AT2G23020, AT2G23060, AT2G23067, AT2G23090, AT2G23093, AT2G23110, AT2G23118, AT2G23142, AT2G23160, AT2G23171, AT2G23230, AT2G23300, AT2G23330, AT2G23360, AT2G23440, AT2G23450, AT2G23500,
AT2G23673, AT2G23680, AT2G23690, AT2G23700, AT2G23710, AT2G23720, AT2G23755, AT2G23780, AT2G23790, AT2G23808, AT2G23820, AT2G23834, AT2G23870, AT2G23900, AT2G23950, AT2G24020, AT2G24040, AT2G24140, AT2G24165, AT2G24170, AT2G24230, AT2G24285, AT2G24310, AT2G24340, AT2G24360,
AT2G24420, AT2G24440, AT2G24460, AT2G24530, AT2G24560, AT2G24580, AT2G24600, AT2G24615, AT2G24617, AT2G24625, AT2G24660, AT2G24690, AT2G24693, AT2G24696, AT2G24730, AT2G24735, AT2G24748, AT2G24755, AT2G24791, AT2G24800, AT2G24810, AT2G24860, AT2G24950, AT2G24990, AT2G25050,
AT2G25052, AT2G25120, AT2G25150, AT2G25185, AT2G25190, AT2G25220, AT2G25260, AT2G25280, AT2G25305, AT2G25312, AT2G25320, AT2G25330, AT2G25370, AT2G25380, AT2G25430, AT2G25460, AT2G25480, AT2G25510, AT2G25560, AT2G25590, AT2G25690, AT2G25697, AT2G25720, AT2G25730, AT2G25737,
AT2G25770, AT2G25780, AT2G25790, AT2G25800, AT2G25910, AT2G25920, AT2G25970, AT2G26090, AT2G26110, AT2G26120, AT2G26160, AT2G26190, AT2G26210, AT2G26215, AT2G26230, AT2G26340, AT2G26355, AT2G26390, AT2G26450, AT2G26470, AT2G26500, AT2G26680, AT2G26690, AT2G26695, AT2G26720,
AT2G26730, AT2G26780, AT2G26790, AT2G26800, AT2G26840, AT2G26860, AT2G26920, AT2G26940, AT2G26970, AT2G27060, AT2G27080, AT2G27090, AT2G27180, AT2G27200, AT2G27228, AT2G27229, AT2G27240, AT2G27290, AT2G27310, AT2G27320, AT2G27360, AT2G27375, AT2G27385, AT2G27420, AT2G27500,
AT2G27505, AT2G27590, AT2G27680, AT2G27700, AT2G27710, AT2G27770, AT2G27775, AT2G27870, AT2G27935, AT2G27940, AT2G27950, AT2G28010, AT2G28040, AT2G28060, AT2G28080, AT2G28085, AT2G28140, AT2G28150, AT2G28200, AT2G28220, AT2G28280, AT2G28310, AT2G28315, AT2G28330, AT2G28370,
AT2G28400, AT2G28401, AT2G28430, AT2G28440, AT2G28490, AT2G28510, AT2G28540, AT2G28580, AT2G28605, AT2G28620, AT2G28660, AT2G28671, AT2G28690, AT2G28770, AT2G28780, AT2G28790, AT2G28870, AT2G28920, AT2G28940, AT2G28970, AT2G28990, AT2G29020, AT2G29060, AT2G29065, AT2G29210,
AT2G29250, AT2G29260, AT2G29430, AT2G29510, AT2G29610, AT2G29660, AT2G29780, AT2G29790, AT2G29800, AT2G29810, AT2G29820, AT2G29910, AT2G29920, AT2G29970, AT2G29995, AT2G30020, AT2G30032, AT2G30120, AT2G30160, AT2G30230, AT2G30270, AT2G30300, AT2G30310, AT2G30362, AT2G30380,
AT2G30460, AT2G30530, AT2G30560, AT2G30600, AT2G30650, AT2G30660, AT2G30670, AT2G30690, AT2G30695, AT2G30720, AT2G30740, AT2G30766, AT2G30810, AT2G30830, AT2G30850, AT2G30930, AT2G30933, AT2G30990, AT2G31005, AT2G31040, AT2G31080, AT2G31090, AT2G31110, AT2G31130, AT2G31140,
AT2G31240, AT2G31271, AT2G31335, AT2G31370, AT2G31390, AT2G31410, AT2G31420, AT2G31490, AT2G31540, AT2G31550, AT2G31580, AT2G31670, AT2G31690, AT2G31700, AT2G31740, AT2G31850, AT2G31862, AT2G31930, AT2G31940, AT2G31990, AT2G32020, AT2G32040, AT2G32070, AT2G32240, AT2G32280,
AT2G32291, AT2G32310, AT2G32340, AT2G32360, AT2G32487, AT2G32520, AT2G32710, AT2G32785, AT2G32788, AT2G32885, AT2G33000, AT2G33010, AT2G33160, AT2G33320, AT2G33350, AT2G33400, AT2G33490, AT2G33510, AT2G33620, AT2G33707, AT2G33710, AT2G33760, AT2G33845, AT2G33850, AT2G34000,
AT2G34060, AT2G34110, AT2G34123, AT2G34140, AT2G34185, AT2G34186, AT2G34200, AT2G34310, AT2G34340, AT2G34360, AT2G34480, AT2G34540, AT2G34590, AT2G34670, AT2G34835, AT2G34990, AT2G35050, AT2G35090, AT2G35130, AT2G35140, AT2G35180, AT2G35220, AT2G35260, AT2G35310, AT2G35410,
AT2G35460, AT2G35480, AT2G35612, AT2G35613, AT2G35640, AT2G35658, AT2G35680, AT2G35730, AT2G35790, AT2G35830, AT2G35945, AT2G36040, AT2G36090, AT2G36180, AT2G36200, AT2G36220, AT2G36280, AT2G36320, AT2G36325, AT2G36402, AT2G36410, AT2G36500, AT2G36540, AT2G36560, AT2G36632,
AT2G36650, AT2G36680, AT2G36690, AT2G36700, AT2G36710, AT2G36815, AT2G36881, AT2G36916, AT2G36940, AT2G36950, AT2G37050, AT2G37130, AT2G37200, AT2G37220, AT2G37290, AT2G37362, AT2G37370, AT2G37420, AT2G37435, AT2G37440, AT2G37470, AT2G37520, AT2G37540, AT2G37585, AT2G37610,
AT2G37650, AT2G37700, AT2G37730, AT2G37750, AT2G37810, AT2G37830, AT2G37950, AT2G37960, AT2G37980, AT2G37990, AT2G38090, AT2G38152, AT2G38160, AT2G38180, AT2G38240, AT2G38250, AT2G38255, AT2G38260, AT2G38330, AT2G38370, AT2G38390, AT2G38410, AT2G38500, AT2G38510, AT2G38600,
AT2G38610, AT2G38630, AT2G38710, AT2G38730, AT2G38800, AT2G38920, AT2G38950, AT2G38970, AT2G38990, AT2G38995, AT2G39000, AT2G39020, AT2G39160, AT2G39170, AT2G39210, AT2G39300, AT2G39320, AT2G39360, AT2G39440, AT2G39530, AT2G39540, AT2G39620, AT2G39640, AT2G39710, AT2G39750,
AT2G39795, AT2G39805, AT2G39850, AT2G39851, AT2G39860, AT2G39865, AT2G39870, AT2G39920, AT2G39950, AT2G39960, AT2G39980, AT2G40004, AT2G40008, AT2G40070, AT2G40095, AT2G40116, AT2G40200, AT2G40205, AT2G40230, AT2G40233, AT2G40260, AT2G40270, AT2G40310, AT2G40400, AT2G40420,
AT2G40430, AT2G40460, AT2G40480, AT2G40510, AT2G40520, AT2G40530, AT2G40560, AT2G40600, AT2G40620, AT2G40710, AT2G40815, AT2G40910, AT2G41090, AT2G41225, AT2G41233, AT2G41312, AT2G41360, AT2G41380, AT2G41410, AT2G41440, AT2G41445, AT2G41475, AT2G41590, AT2G41620, AT2G41640,
AT2G41705, AT2G41730, AT2G41790, AT2G41820, AT2G41890, AT2G41905, AT2G41910, AT2G41920, AT2G41960, AT2G41980, AT2G42030, AT2G42040, AT2G42100, AT2G42110, AT2G42180, AT2G42190, AT2G42360, AT2G42365, AT2G42470, AT2G42480, AT2G42490, AT2G42550, AT2G42885, AT2G42910, AT2G42990,
AT2G43120, AT2G43140, AT2G43240, AT2G43310, AT2G43340, AT2G43371, AT2G43386, AT2G43445, AT2G43450, AT2G43460, AT2G43465, AT2G43470, AT2G43490, AT2G43500, AT2G43540, AT2G43580, AT2G43730, AT2G43795, AT2G43871, AT2G43880, AT2G43890, AT2G44010, AT2G44070, AT2G44090, AT2G44210,
AT2G44240, AT2G44250, AT2G44255, AT2G44290, AT2G44320, AT2G44330, AT2G44340, AT2G44500, AT2G44578, AT2G44600, AT2G44670, AT2G44798, AT2G44820, AT2G44830, AT2G44925, AT2G44930, AT2G44940, AT2G44995, AT2G45040, AT2G45090, AT2G45161, AT2G45220, AT2G45230, AT2G45315, AT2G45340,
AT2G45390, AT2G45460, AT2G45540, AT2G45630, AT2G45710, AT2G45780, AT2G45840, AT2G45870, AT2G46150, AT2G46160, AT2G46308, AT2G46320, AT2G46360, AT2G46375, AT2G46550, AT2G46560, AT2G46600, AT2G46620, AT2G46662, AT2G46690, AT2G46730, AT2G46780, AT2G46915, AT2G47020, AT2G47050,
AT2G47150, AT2G47200, AT2G47250, AT2G47280, AT2G47310, AT2G47330, AT2G47350, AT2G47440, AT2G47500, AT2G47550, AT2G47660, AT2G47870, AT2G48030, AT3G01060, AT3G01085, AT3G01185, AT3G01240, AT3G01260, AT3G01270, AT3G01310, AT3G01325, AT3G01327, AT3G01331, AT3G01345, AT3G01350,
AT3G01380, AT3G01410, AT3G01430, AT3G01472, AT3G01490, AT3G01516, AT3G01710, AT3G01720, AT3G01810, AT3G01880, AT3G01890, AT3G01930, AT3G02010, AT3G02220, AT3G02242, AT3G02250, AT3G02290, AT3G02480, AT3G02500, AT3G02510, AT3G02620, AT3G02740, AT3G02750, AT3G02810, AT3G02860,
AT3G02880, AT3G02910, AT3G03010, AT3G03060, AT3G03070, AT3G03100, AT3G03270, AT3G03280, AT3G03290, AT3G03430, AT3G03550, AT3G03620, AT3G03670, AT3G03770, AT3G03790, AT3G03852, AT3G03855, AT3G03940, AT3G03980, AT3G04010, AT3G04040, AT3G04050, AT3G04140, AT3G04270, AT3G04500,
AT3G04550, AT3G04590, AT3G04600, AT3G04660, AT3G04700, AT3G04721, AT3G04860, AT3G04920, AT3G04950, AT3G05150, AT3G05152, AT3G05160, AT3G05165, AT3G05170, AT3G05220, AT3G05270, AT3G05320, AT3G05400, AT3G05425, AT3G05440, AT3G05500, AT3G05545, AT3G05610, AT3G05640, AT3G05670,
AT3G05685, AT3G05725, AT3G05727, AT3G05858, AT3G05905, AT3G05935, AT3G05940, AT3G05975, AT3G05980, AT3G06019, AT3G06070, AT3G06125, AT3G06130, AT3G06160, AT3G06200, AT3G06410, AT3G06620, AT3G06665, AT3G06750, AT3G06770, AT3G06890, AT3G06962, AT3G06990, AT3G07000, AT3G07010,
AT3G07070, AT3G07090, AT3G07170, AT3G07200, AT3G07260, AT3G07270, AT3G07320, AT3G07350, AT3G07568, AT3G07620, AT3G07640, AT3G07660, AT3G07820, AT3G07840, AT3G07870, AT3G07930, AT3G07940, AT3G07950, AT3G08000, AT3G08600, AT3G08620, AT3G08750, AT3G08762, AT3G08943, AT3G09100,
AT3G09160, AT3G09250, AT3G09280, AT3G09375, AT3G09440, AT3G09540, AT3G09970, AT3G09980, AT3G09990, AT3G10040, AT3G10080, AT3G10116, AT3G10190, AT3G10250, AT3G10260, AT3G10300, AT3G10310, AT3G10470, AT3G10540, AT3G10590, AT3G10770, AT3G10840, AT3G10845, AT3G10880, AT3G10900,
AT3G10930, AT3G10980, AT3G11130, AT3G11150, AT3G11165, AT3G11210, AT3G11250, AT3G11300, AT3G11310, AT3G11370, AT3G11395, AT3G11580, AT3G11590, AT3G11591, AT3G11600, AT3G11640, AT3G11680, AT3G11690, AT3G11740, AT3G11745, AT3G11760, AT3G11810, AT3G11850, AT3G11880, AT3G11950,
AT3G11960, AT3G11970, AT3G12010, AT3G12012, AT3G12020, AT3G12130, AT3G12150, AT3G12180, AT3G12340, AT3G12410, AT3G12430, AT3G12470, AT3G12640, AT3G12840, AT3G12880, AT3G12910, AT3G12915, AT3G12977, AT3G13040, AT3G13062, AT3G13228, AT3G13250, AT3G13370, AT3G13403, AT3G13432,
AT3G13433, AT3G13600, AT3G13624, AT3G13630, AT3G13650, AT3G13670, AT3G13740, AT3G13760, AT3G13780, AT3G13800, AT3G13898, AT3G13950, AT3G13980, AT3G13990, AT3G14030, AT3G14100, AT3G14172, AT3G14200, AT3G14205, AT3G14220, AT3G14240, AT3G14320, AT3G14360, AT3G14380, AT3G14390,
AT3G14395, AT3G14431, AT3G14480, AT3G14560, AT3G14700, AT3G14760, AT3G14780, AT3G14820, AT3G14880, AT3G14890, AT3G15070, AT3G15115, AT3G15200, AT3G15250, AT3G15300, AT3G15350, AT3G15450, AT3G15490, AT3G15534, AT3G15548, AT3G15570, AT3G15670, AT3G15720, AT3G15760, AT3G15780,
AT3G15800, AT3G15830, AT3G15890, AT3G15900, AT3G15909, AT3G15935, AT3G15940, AT3G15980, AT3G16020, AT3G16060, AT3G16180, AT3G16190, AT3G16210, AT3G16280, AT3G16330, AT3G16370, AT3G16415, AT3G16432, AT3G16510, AT3G16530, AT3G16560, AT3G16565, AT3G16590, AT3G16670, AT3G16680,
AT3G16760, AT3G16800, AT3G16820, AT3G16840, AT3G16895, AT3G16900, AT3G17070, AT3G17080, AT3G17100, AT3G17110, AT3G17120, AT3G17150, AT3G17152, AT3G17155, AT3G17160, AT3G17190, AT3G17250, AT3G17265, AT3G17340, AT3G17350, AT3G17500, AT3G17540, AT3G17560, AT3G17570, AT3G17580,
AT3G17710, AT3G17750, AT3G17800, AT3G18020, AT3G18050, AT3G18170, AT3G18230, AT3G18250, AT3G18280, AT3G18295, AT3G18330, AT3G18360, AT3G18450, AT3G18500, AT3G18535, AT3G18560, AT3G18600, AT3G18640, AT3G18700, AT3G18760, AT3G18770, AT3G18900, AT3G18940, AT3G18950, AT3G19010,
AT3G19020, AT3G19055, AT3G19080, AT3G19100, AT3G19184, AT3G19390, AT3G19460, AT3G19530, AT3G19540, AT3G19550, AT3G19610, AT3G19663, AT3G19680, AT3G19850, AT3G19880, AT3G19900, AT3G19940, AT3G19950, AT3G20015, AT3G20155, AT3G20300, AT3G20340, AT3G20350, AT3G20365, AT3G20450,
AT3G20460, AT3G20490, AT3G20590, AT3G20610, AT3G20640, AT3G20650, AT3G20800, AT3G20850, AT3G20900, AT3G20920, AT3G21100, AT3G21170, AT3G21215, AT3G21320, AT3G21330, AT3G21338, AT3G21340, AT3G21460, AT3G21465, AT3G21475, AT3G21540, AT3G21570, AT3G21610, AT3G21620, AT3G21680,
AT3G21690, AT3G21710, AT3G21755, AT3G21770, AT3G21791, AT3G21945, AT3G21960, AT3G21965, AT3G21980, AT3G22010, AT3G22020, AT3G22050, AT3G22060, AT3G22070, AT3G22100, AT3G22104, AT3G22136, AT3G22142, AT3G22160, AT3G22180, AT3G22220, AT3G22250, AT3G22260, AT3G22270, AT3G22275,
AT3G22410, AT3G22421, AT3G22540, AT3G22550, AT3G22560, AT3G22570, AT3G22690, AT3G22700, AT3G22720, AT3G22750, AT3G22810, AT3G22845, AT3G22961, AT3G22968, AT3G22970, AT3G22980, AT3G23040, AT3G23060, AT3G23085, AT3G23109, AT3G23145, AT3G23160, AT3G23170, AT3G23172, AT3G23175,
AT3G23200, AT3G23245, AT3G23255, AT3G23300, AT3G23310, AT3G23370, AT3G23480, AT3G23510, AT3G23530, AT3G23540, AT3G23550, AT3G23605, AT3G23620, AT3G23650, AT3G23750, AT3G23760, AT3G23840, AT3G23870, AT3G23880, AT3G23940, AT3G24065, AT3G24120, AT3G24130, AT3G24150, AT3G24210,
AT3G24216, AT3G24230, AT3G24420, AT3G24450, AT3G24460, AT3G24465, AT3G24480, AT3G24490, AT3G24506, AT3G24513, AT3G24600, AT3G24610, AT3G24640, AT3G24670, AT3G24690, AT3G24700, AT3G24715, AT3G24760, AT3G24790, AT3G25030, AT3G25080, AT3G25090, AT3G25160, AT3G25182, AT3G25190,
AT3G25200, AT3G25210, AT3G25290, AT3G25430, AT3G25480, AT3G25490, AT3G25545, AT3G25573, AT3G25577, AT3G25580, AT3G25590, AT3G25610, AT3G25630, AT3G25640, AT3G25660, AT3G25670, AT3G25680, AT3G25700, AT3G25719, AT3G25720, AT3G25727, AT3G25790, AT3G25795, AT3G25805, AT3G25810,
AT3G25855, AT3G25870, AT3G26000, AT3G26010, AT3G26020, AT3G26050, AT3G26100, AT3G26110, AT3G26134, AT3G26140, AT3G26147, AT3G26240, AT3G26265, AT3G26440, AT3G26445, AT3G26450, AT3G26460, AT3G26470, AT3G26486, AT3G26490, AT3G26510, AT3G26511, AT3G26530, AT3G26539, AT3G26561,
AT3G26580, AT3G26590, AT3G26610, AT3G26612, AT3G26700, AT3G26720, AT3G26742, AT3G26747, AT3G26760, AT3G26800, AT3G26850, AT3G26880, AT3G26890, AT3G26934, AT3G26935, AT3G26950, AT3G27030, AT3G27090, AT3G27095, AT3G27100, AT3G27140, AT3G27150, AT3G27180, AT3G27210, AT3G27230,
AT3G27250, AT3G27270, AT3G27283, AT3G27290, AT3G27321, AT3G27325, AT3G27327, AT3G27330, AT3G27340, AT3G27350, AT3G27390, AT3G27410, AT3G27415, AT3G27425, AT3G27480, AT3G27490, AT3G27510, AT3G27540, AT3G27570, AT3G27610, AT3G27640, AT3G27680, AT3G27770, AT3G27800, AT3G27809,
AT3G27835, AT3G27870, AT3G27880, AT3G27900, AT3G27950, AT3G27968, AT3G27980, AT3G27990, AT3G28010, AT3G28020, AT3G28040, AT3G28153, AT3G28157, AT3G28216, AT3G28260, AT3G28270, AT3G28280, AT3G28310, AT3G28321, AT3G28330, AT3G28350, AT3G28370, AT3G28410, AT3G28420, AT3G28430,
AT3G28450, AT3G28480, AT3G28490, AT3G28510, AT3G28530, AT3G28560, AT3G28580, AT3G28590, AT3G28685, AT3G28690, AT3G28700, AT3G28705, AT3G28710, AT3G28760, AT3G28770, AT3G28780, AT3G28810, AT3G28820, AT3G28830, AT3G28840, AT3G28850, AT3G28865, AT3G28900, AT3G28915, AT3G28918,
AT3G28923, AT3G28925, AT3G28960, AT3G28980, AT3G28985, AT3G29000, AT3G29032, AT3G29033, AT3G29034, AT3G29037, AT3G29050, AT3G29060, AT3G29070, AT3G29075, AT3G29077, AT3G29105, AT3G29110, AT3G29120, AT3G29130, AT3G29140, AT3G29152, AT3G29153, AT3G29170, AT3G29190, AT3G29220,
AT3G29255, AT3G29260, AT3G29265, AT3G29410, AT3G29420, AT3G29430, AT3G29431, AT3G29440, AT3G29515, AT3G29560, AT3G29570, AT3G29580, AT3G29618, AT3G29620, AT3G29634, AT3G29635, AT3G29636, AT3G29639, AT3G29640, AT3G29660, AT3G29680, AT3G29725, AT3G29734, AT3G29762, AT3G29771,
AT3G29773, AT3G29781, AT3G29785, AT3G29797, AT3G29798, AT3G29800, AT3G29805, AT3G29820, AT3G29970, AT3G30110, AT3G30122, AT3G30145, AT3G30147, AT3G30150, AT3G30170, AT3G30183, AT3G30190, AT3G30200, AT3G30245, AT3G30250, AT3G30300, AT3G30310, AT3G30370, AT3G30380, AT3G30383,
AT3G30391, AT3G30418, AT3G30456, AT3G30520, AT3G30540, AT3G30580, AT3G30650, AT3G30680, AT3G30685, AT3G30690, AT3G30703, AT3G30705, AT3G30727, AT3G30730, AT3G30733, AT3G30742, AT3G30768, AT3G30778, AT3G30803, AT3G30825, AT3G30830, AT3G30839, AT3G30843, AT3G30849, AT3G30852,
AT3G30867, AT3G30875, AT3G30885, AT3G31355, AT3G31401, AT3G31422, AT3G31430, AT3G31440, AT3G31450, AT3G31475, AT3G31906, AT3G31909, AT3G31960, AT3G32032, AT3G32035, AT3G32036, AT3G32040, AT3G32043, AT3G32047, AT3G32050, AT3G32060, AT3G32130, AT3G32164, AT3G32310, AT3G32375,
AT3G32383, AT3G32387, AT3G32389, AT3G32400, AT3G32914, AT3G32930, AT3G32940, AT3G32980, AT3G33005, AT3G33030, AT3G33055, AT3G33058, AT3G33172, AT3G41761, AT3G41979, AT3G42090, AT3G42110, AT3G42130, AT3G42140, AT3G42148, AT3G42160, AT3G42240, AT3G42245, AT3G42251, AT3G42270,
AT3G42280, AT3G42313, AT3G42320, AT3G42390, AT3G42475, AT3G42535, AT3G42545, AT3G42550, AT3G42557, AT3G42570, AT3G42646, AT3G42690, AT3G42712, AT3G42713, AT3G42717, AT3G42725, AT3G42727, AT3G42730, AT3G42763, AT3G42770, AT3G42794, AT3G42798, AT3G42800, AT3G42803, AT3G42810,
AT3G42820, AT3G42830, AT3G42835, AT3G42850, AT3G42860, AT3G42870, AT3G42875, AT3G42910, AT3G42940, AT3G42945, AT3G42970, AT3G43020, AT3G43080, AT3G43090, AT3G43110, AT3G43120, AT3G43146, AT3G43175, AT3G43220, AT3G43260, AT3G43270, AT3G43291, AT3G43307, AT3G43310, AT3G43315,
AT3G43320, AT3G43402, AT3G43410, AT3G43420, AT3G43425, AT3G43430, AT3G43431, AT3G43470, AT3G43490, AT3G43522, AT3G43540, AT3G43546, AT3G43571, AT3G43580, AT3G43657, AT3G43660, AT3G43670, AT3G43710, AT3G43715, AT3G43722, AT3G43730, AT3G43740, AT3G43750, AT3G43826, AT3G43830,
AT3G43832, AT3G43833, AT3G43840, AT3G43850, AT3G43880, AT3G43900, AT3G43930, AT3G43960, AT3G43970, AT3G43990, AT3G44005, AT3G44006, AT3G44020, AT3G44035, AT3G44080, AT3G44091, AT3G44093, AT3G44096, AT3G44115, AT3G44140, AT3G44150, AT3G44160, AT3G44170, AT3G44171, AT3G44175,
AT3G44205, AT3G44220, AT3G44230, AT3G44235, AT3G44240, AT3G44245, AT3G44274, AT3G44280, AT3G44330, AT3G44370, AT3G44430, AT3G44440, AT3G44450, AT3G44516, AT3G44570, AT3G44605, AT3G44610, AT3G44640, AT3G44700, AT3G44704, AT3G44710, AT3G44718, AT3G44740, AT3G44757, AT3G44770,
AT3G44780, AT3G44784, AT3G44800, AT3G44805, AT3G44820, AT3G44830, AT3G44935, AT3G44940, AT3G44950, AT3G44955, AT3G44970, AT3G44980, AT3G45070, AT3G45080, AT3G45093, AT3G45110, AT3G45120, AT3G45180, AT3G45190, AT3G45200, AT3G45210, AT3G45230, AT3G45242, AT3G45243, AT3G45245,
AT3G45252, AT3G45256, AT3G45275, AT3G45285, AT3G45320, AT3G45400, AT3G45460, AT3G45490, AT3G45500, AT3G45525, AT3G45530, AT3G45540, AT3G45555, AT3G45570, AT3G45620, AT3G45680, AT3G45755, AT3G45770, AT3G45790, AT3G45800, AT3G45810, AT3G45820, AT3G45840, AT3G45900, AT3G45955,
AT3G45965, AT3G46080, AT3G46110, AT3G46186, AT3G46190, AT3G46206, AT3G46260, AT3G46280, AT3G46310, AT3G46340, AT3G46360, AT3G46370, AT3G46382, AT3G46384, AT3G46390, AT3G46410, AT3G46430, AT3G46480, AT3G46570, AT3G46600, AT3G46616, AT3G46680, AT3G46700, AT3G46710, AT3G46850,
AT3G46860, AT3G46910, AT3G46930, AT3G46990, AT3G47040, AT3G47050, AT3G47160, AT3G47180, AT3G47200, AT3G47240, AT3G47280, AT3G47295, AT3G47410, AT3G47530, AT3G47580, AT3G47800, AT3G47830, AT3G47890, AT3G47920, AT3G47965, AT3G47980, AT3G48060, AT3G48185, AT3G48205, AT3G48208,
AT3G48210, AT3G48235, AT3G48240, AT3G48275, AT3G48450, AT3G48460, AT3G48510, AT3G48540, AT3G48550, AT3G48570, AT3G48620, AT3G48640, AT3G48650, AT3G48660, AT3G48745, AT3G48760, AT3G48940, AT3G49040, AT3G49060, AT3G49200, AT3G49210, AT3G49220, AT3G49300, AT3G49305, AT3G49307,
AT3G49340, AT3G49350, AT3G49370, AT3G49440, AT3G49480, AT3G49610, AT3G49645, AT3G49710, AT3G49770, AT3G49790, AT3G49796, AT3G49810, AT3G49830, AT3G49900, AT3G49930, AT3G49980, AT3G50020, AT3G50022, AT3G50040, AT3G50050, AT3G50090, AT3G50123, AT3G50150, AT3G50160, AT3G50180,
AT3G50210, AT3G50250, AT3G50295, AT3G50337, AT3G50340, AT3G50370, AT3G50520, AT3G50550, AT3G50570, AT3G50580, AT3G50590, AT3G50610, AT3G50625, AT3G50651, AT3G50665, AT3G50690, AT3G50695, AT3G50720, AT3G50730, AT3G50764, AT3G50800, AT3G50910, AT3G50925, AT3G50940, AT3G51057,
AT3G51100, AT3G51120, AT3G51130, AT3G51150, AT3G51171, AT3G51210, AT3G51360, AT3G51410, AT3G51540, AT3G51620, AT3G51660, AT3G51670, AT3G51750, AT3G51915, AT3G51940, AT3G51950, AT3G51990, AT3G52030, AT3G52100, AT3G52105, AT3G52250, AT3G52285, AT3G52360, AT3G52410, AT3G52440,
AT3G52460, AT3G52470, AT3G52480, AT3G52500, AT3G52520, AT3G52527, AT3G52530, AT3G52550, AT3G52620, AT3G52660, AT3G52700, AT3G52740, AT3G52742, AT3G52765, AT3G52800, AT3G52830, AT3G52870, AT3G52920, AT3G52955, AT3G52980, AT3G52990, AT3G53010, AT3G53065, AT3G53075, AT3G53190,
AT3G53250, AT3G53270, AT3G53310, AT3G53550, AT3G53680, AT3G53775, AT3G53820, AT3G53830, AT3G53850, AT3G53890, AT3G53940, AT3G53950, AT3G53960, AT3G53980, AT3G53990, AT3G54040, AT3G54070, AT3G54150, AT3G54200, AT3G54240, AT3G54310, AT3G54390, AT3G54410, AT3G54450, AT3G54470,
AT3G54570, AT3G54730, AT3G54760, AT3G54780, AT3G54800, AT3G54802, AT3G54925, AT3G54940, AT3G55050, AT3G55070, AT3G55140, AT3G55254, AT3G55420, AT3G55430, AT3G55490, AT3G55580, AT3G55590, AT3G55650, AT3G55665, AT3G55670, AT3G55672, AT3G55677, AT3G55690, AT3G55700, AT3G55710,
AT3G55720, AT3G55735, AT3G55840, AT3G55890, AT3G55940, AT3G56060, AT3G56085, AT3G56210, AT3G56220, AT3G56277, AT3G56320, AT3G56330, AT3G56360, AT3G56370, AT3G56390, AT3G56408, AT3G56540, AT3G56570, AT3G56600, AT3G56720, AT3G56740, AT3G56760, AT3G56770, AT3G56870, AT3G56880,
AT3G56930, AT3G57010, AT3G57120, AT3G57160, AT3G57250, AT3G57380, AT3G57400, AT3G57490, AT3G57500, AT3G57540, AT3G57600, AT3G57630, AT3G57680, AT3G57800, AT3G57880, AT3G57890, AT3G57970, AT3G57980, AT3G57990, AT3G58020, AT3G58030, AT3G58035, AT3G58060, AT3G58080, AT3G58193,
AT3G58240, AT3G58360, AT3G58430, AT3G58510, AT3G58560, AT3G58590, AT3G58610, AT3G58640, AT3G58760, AT3G58770, AT3G59070, AT3G59150, AT3G59170, AT3G59200, AT3G59240, AT3G59250, AT3G59300, AT3G59340, AT3G59350, AT3G59370, AT3G59450, AT3G59455, AT3G59480, AT3G59510, AT3G59570,
AT3G59580, AT3G59590, AT3G59620, AT3G59640, AT3G59650, AT3G59680, AT3G59765, AT3G59890, AT3G59926, AT3G60040, AT3G60080, AT3G60090, AT3G60110, AT3G60150, AT3G60210, AT3G60286, AT3G60320, AT3G60420, AT3G60580, AT3G60590, AT3G60680, AT3G60850, AT3G60935, AT3G60960, AT3G60961,
AT3G60980, AT3G61010, AT3G61020, AT3G61028, AT3G61111, AT3G61117, AT3G61118, AT3G61160, AT3G61170, AT3G61200, AT3G61290, AT3G61389, AT3G61420, AT3G61660, AT3G61700, AT3G61723, AT3G61755, AT3G61810, AT3G61820, AT3G61825, AT3G61827, AT3G61840, AT3G61900, AT3G61920, AT3G61950,
AT3G61960, AT3G62000, AT3G62010, AT3G62040, AT3G62060, AT3G62097, AT3G62160, AT3G62190, AT3G62336, AT3G62490, AT3G62499, AT3G62529, AT3G62580, AT3G62620, AT3G62630, AT3G62725, AT3G62860, AT3G62870, AT3G62940, AT3G62988, AT3G62990, AT3G63020, AT3G63095, AT3G63210, AT3G63233,
AT3G66652, AT4G00070, AT4G00130, AT4G00200, AT4G00250, AT4G00270, AT4G00290, AT4G00305, AT4G00320, AT4G00356, AT4G00390, AT4G00413, AT4G00420, AT4G00530, AT4G00560, AT4G00651, AT4G00870, AT4G00872, AT4G00880, AT4G00890, AT4G00920, AT4G00955, AT4G00960, AT4G01000, AT4G01020,
AT4G01130, AT4G01140, AT4G01240, AT4G01245, AT4G01455, AT4G01460, AT4G01490, AT4G01516, AT4G01575, AT4G01580, AT4G01610, AT4G01670, AT4G01860, AT4G01920, AT4G01960, AT4G01985, AT4G02010, AT4G02090, AT4G02100, AT4G02170, AT4G02190, AT4G02320, AT4G02325, AT4G02340, AT4G02480,
AT4G02482, AT4G02487, AT4G02489, AT4G02530, AT4G02820, AT4G02830, AT4G02840, AT4G02910, AT4G02920, AT4G02930, AT4G02940, AT4G02950, AT4G03030, AT4G03063, AT4G03113, AT4G03200, AT4G03290, AT4G03380, AT4G03420, AT4G03460, AT4G03570, AT4G03580, AT4G03590, AT4G03610, AT4G03732,
AT4G03811, AT4G03813, AT4G03820, AT4G03926, AT4G03950, AT4G04000, AT4G04078, AT4G04150, AT4G04223, AT4G04255, AT4G04260, AT4G04290, AT4G04293, AT4G04296, AT4G04316, AT4G04320, AT4G04340, AT4G04423, AT4G04426, AT4G04460, AT4G04545, AT4G04547, AT4G04580, AT4G04601, AT4G04630,
AT4G04632, AT4G04635, AT4G04693, AT4G04730, AT4G04745, AT4G04750, AT4G04760, AT4G04880, AT4G04925, AT4G04953, AT4G04957, AT4G04980, AT4G04985, AT4G04990, AT4G05018, AT4G05030, AT4G05040, AT4G05070, AT4G05071, AT4G05095, AT4G05136, AT4G05145, AT4G05150, AT4G05160, AT4G05170,
AT4G05240, AT4G05250, AT4G05494, AT4G05510, AT4G05523, AT4G05526, AT4G05582, AT4G05584, AT4G05590, AT4G05595, AT4G05630, AT4G05632, AT4G05635, AT4G06474, AT4G06477, AT4G06493, AT4G06494, AT4G06521, AT4G06528, AT4G06530, AT4G06535, AT4G06536, AT4G06549, AT4G06552, AT4G06553,
AT4G06598, AT4G06612, AT4G06616, AT4G06630, AT4G06632, AT4G06635, AT4G06636, AT4G06639, AT4G06646, AT4G06670, AT4G06676, AT4G06697, AT4G06700, AT4G06702, AT4G06704, AT4G06744, AT4G06748, AT4G06750, AT4G06752, AT4G07315, AT4G07324, AT4G07336, AT4G07390, AT4G07430, AT4G07470,
AT4G07515, AT4G07675, AT4G07696, AT4G07706, AT4G07786, AT4G07803, AT4G07825, AT4G07933, AT4G07940, AT4G07950, AT4G07967, AT4G07970, AT4G07990, AT4G08022, AT4G08038, AT4G08039, AT4G08050, AT4G08053, AT4G08056, AT4G08072, AT4G08078, AT4G08107, AT4G08130, AT4G08134, AT4G08140,
AT4G08151, AT4G08160, AT4G08170, AT4G08200, AT4G08230, AT4G08262, AT4G08267, AT4G08270, AT4G08280, AT4G08330, AT4G08340, AT4G08345, AT4G08347, AT4G08360, AT4G08400, AT4G08406, AT4G08430, AT4G08450, AT4G08455, AT4G08460, AT4G08485, AT4G08490, AT4G08520, AT4G08530, AT4G08540,
AT4G08550, AT4G08570, AT4G08593, AT4G08596, AT4G08610, AT4G08645, AT4G08660, AT4G08670, AT4G08690, AT4G08692, AT4G08720, AT4G08740, AT4G08760, AT4G08780, AT4G08790, AT4G08800, AT4G08850, AT4G08860, AT4G08868, AT4G08869, AT4G08871, AT4G08872, AT4G08874, AT4G08875, AT4G08876,
AT4G08878, AT4G08895, AT4G08910, AT4G08945, AT4G08949, AT4G08953, AT4G08956, AT4G08960, AT4G08967, AT4G08990, AT4G09060, AT4G09070, AT4G09100, AT4G09150, AT4G09160, AT4G09170, AT4G09190, AT4G09340, AT4G09432, AT4G09440, AT4G09520, AT4G09530, AT4G09540, AT4G09560, AT4G09587,
AT4G09625, AT4G09640, AT4G09644, AT4G09647, AT4G09660, AT4G09670, AT4G09700, AT4G09770, AT4G09780, AT4G09784, AT4G09790, AT4G09830, AT4G09860, AT4G09870, AT4G09875, AT4G09880, AT4G09890, AT4G09987, AT4G10030, AT4G10050, AT4G10060, AT4G10112, AT4G10150, AT4G10160, AT4G10200
